GO term: mu-type opioid receptor binding
Species: Canis lupus familiaris
Database: Gene Ontology annotations
Description: Binding to a mu-type opioid receptor.
Identifier: GO:0031852
Parent terms: is a opioid receptor binding
Aspect: molecular function
Evidence codes: IEA electronic annotation

Genes annotated directly (2):
- GNAO1 (G protein subunit alpha o1): enables, IEA
- GNAS (GNAS complex locus): enables, IEA
